# GO0042552 myelination

Organism: Rattus norvegicus
Source: miEAA, miRWalk GO mature

microRNAs (2):
rno-miR-29a-3p, rno-miR-9a-5p
